Gene set: LINC01821
Species: Homo sapiens
Database: Enrichr library lncHUB lncRNA Co-Expression
Set type: genes whose expression correlates most with the named gene across public RNA-seq samples
Resource: https://amp.pharm.mssm.edu/lnchub/

Genes (100):
- ADAM11 (ADAM metallopeptidase domain 11)
- AK5 (adenylate kinase 5)
- ATP2B2 (ATPase plasma membrane Ca2+ transporting 2)
- BSN (bassoon presynaptic cytomatrix protein)
- C11orf87 (chromosome 11 open reading frame 87)
- CA11 (carbonic anhydrase 11 (inactive))
- CACNG3 (calcium voltage-gated channel auxiliary subunit gamma 3)
- CACNG8 (calcium voltage-gated channel auxiliary subunit gamma 8)
- CALM3 (calmodulin 3)
- CAMK2A (calcium/calmodulin dependent protein kinase II alpha)
- CAMKK1 (calcium/calmodulin dependent protein kinase kinase 1)
- CAMKV (CaM kinase like vesicle associated)
- CCK (cholecystokinin)
- CELF5 (CUGBP Elav-like family member 5)
- CHD5 (chromodomain helicase DNA binding protein 5)
- CHN1 (chimerin 1)
- CHRM4 (cholinergic receptor muscarinic 4)
- CLCN4 (Cl-/H+ antiporter 4)
- CLEC2L (C-type lectin domain family 2 member L)
- CNKSR2 (connector enhancer of kinase suppressor of Ras 2)
- CPNE6 (copine 6)
- CREG2 (cellular repressor of E1A stimulated genes 2)
- CYP46A1 (cytochrome P450 family 46 subfamily A member 1)
- DDN (dendrin)
- DLG2 (discs large MAGUK scaffold protein 2)
- DNAJC6 (DnaJ heat shock protein family (Hsp40) member C6)
- DNM1 (dynamin 1)
- ENC1 (ectodermal-neural cortex 1)
- ERC2 (ELKS/RAB6-interacting/CAST family member 2)
- FRMPD4 (FERM and PDZ domain containing 4)
- GABRA1 (gamma-aminobutyric acid type A receptor subunit alpha1)
- GABRA4 (gamma-aminobutyric acid type A receptor subunit alpha4)
- GABRA5 (gamma-aminobutyric acid type A receptor subunit alpha5)
- GNG3 (G protein subunit gamma 3)
- GRIN1 (glutamate ionotropic receptor NMDA type subunit 1)
- GRIN2A (glutamate ionotropic receptor NMDA type subunit 2A)
- GRIN2B (glutamate ionotropic receptor NMDA type subunit 2B)
- GRM5 (glutamate metabotropic receptor 5)
- HIPK4 (homeodomain interacting protein kinase 4)
- HPCAL4 (hippocalcin like 4)
- HTR2A (5-hydroxytryptamine receptor 2A)
- HTR5A (5-hydroxytryptamine receptor 5A)
- KCNA1 (potassium voltage-gated channel subfamily A member 1)
- KCNJ4 (potassium inwardly rectifying channel subfamily J member 4)
- KCNJ9 (potassium inwardly rectifying channel subfamily J member 9)
- KCNS2 (potassium voltage-gated channel modifier subfamily S member 2)
- KCNV1 (potassium voltage-gated channel modifier subfamily V member 1)
- KRT33B (keratin 33B)
- MAP1A (microtubule associated protein 1A)
- MAST3 (microtubule associated serine/threonine kinase 3)
- MCHR2 (melanin concentrating hormone receptor 2)
- MYH8 (myosin heavy chain 8)
- MYT1L (myelin transcription factor 1 like)
- NAPB (NSF attachment protein beta)
- NCDN (neurochondrin)
- NEUROD6 (neuronal differentiation 6)
- NPTX1 (neuronal pentraxin 1)
- NPTXR (neuronal pentraxin receptor)
- NRGN (neurogranin)
- OR14I1 (olfactory receptor family 14 subfamily I member 1)
- PACSIN1 (protein kinase C and casein kinase substrate in neurons 1)
- PHF24 (PHD finger protein 24)
- PHYHIP (phytanoyl-CoA 2-hydroxylase interacting protein)
- PITHD1 (PITH domain containing 1)
- PNMA8A (PNMA family member 8A)
- PNMA8B (PNMA family member 8B)
- PPP2R3B (protein phosphatase 2 regulatory subunit B''beta)
- PRKAR1B (protein kinase cAMP-dependent type I regulatory subunit beta)
- PRKCG (protein kinase C gamma)
- PRRT2 (proline rich transmembrane protein 2)
- PTPN5 (protein tyrosine phosphatase non-receptor type 5)
- RAB3A (RAB3A, member RAS oncogene family)
- RAPGEF4 (Rap guanine nucleotide exchange factor 4)
- RBFOX1 (RNA binding fox-1 homolog 1)
- RFPL1 (ret finger protein like 1)
- RGS7BP (regulator of G protein signaling 7 binding protein)
- SCN2A (sodium voltage-gated channel alpha subunit 2)
- SCN2B (sodium voltage-gated channel beta subunit 2)
- SCN8A (sodium voltage-gated channel alpha subunit 8)
- SEPTIN5 (septin 5)
- SH3GL2 (SH3 domain containing GRB2 like 2, endophilin A1)
- SLC12A5 (solute carrier family 12 member 5)
- SLC17A7 (solute carrier family 17 member 7)
- SLC46A1 (solute carrier family 46 member 1)
- SLC4A10 (solute carrier family 4 member 10)
- SLC6A7 (solute carrier family 6 member 7)
- SLCO6A1 (solute carrier organic anion transporter family member 6A1)
- SMIM43 (small integral membrane protein 43)
- SNAP25 (synaptosome associated protein 25)
- SNCB (synuclein beta)
- STX1B (syntaxin 1B)
- SULT4A1 (sulfotransferase family 4A member 1)
- SV2B (synaptic vesicle glycoprotein 2B)
- SYN1 (synapsin I)
- SYN2 (synapsin II)
- SYT16 (synaptotagmin 16)
- TAFA1 (TAFA chemokine like family member 1)
- TBATA (thymus, brain and testes associated)
- TBR1 (T-box brain transcription factor 1)
- VSNL1 (visinin like 1)
